hsa-miR-623
Homo sapiens, Harmonizome dataset TargetScan Predicted Nonconserved microRNA Targets

microRNA 623. microRNAs (miRNAs) are short (20-24 nt) non-coding RNAs that are involved in post-transcriptional regulation of gene expression in multicellular organisms by affecting both the stability and translation of mRNAs. miRNAs are transcribed by RNA polymerase II as part of capped and polyadenylated primary transcripts (pri-miRNAs) that can be either protein-coding or non-coding. The primary transcript is cleaved by the Drosha ribonuclease III enzyme to produce an approximately 70-nt stem-loop precursor miRNA (pre-miRNA), which is further cleaved by the cytoplasmic Dicer ribonuclease to generate the mature miRNA and antisense miRNA star (miRNA*) products. The mature miRNA is incorporated into a RNA-induced silencing complex (RISC), which recognizes target mRNAs through imperfect base pairing with the miRNA and most commonly results in translational inhibition or destabilization of the target mRNA. The RefSeq represents the predicted microRNA stem-loop. [provided by RefSeq, Sep 2009] (NCBI Entrez Gene Database, 693208)

Link: http://www.targetscan.org/cgi-bin/targetscan/vert_70/targetscan.cgi?mirg=hsa-miR-623
Set type: microRNA
Association: target gene-microRNA associations predicted using nonconserved miRNA seed sequences
Measurement: association by computational motif search

Genes (561):
CD163, SOAT1, SLC25A29, MIMS1, ENOX2, RECQL, NUP42, NAPEPLD, PID1, TMEM213, FAM171B, ZSCAN23, ZFYVE9, SRSF12, BIRC2, TUSC1, TXNDC5, IGSF23, FN1, CEP57, SCARF1, NRP2, TRMT13, MMP13, NASP,
GPR19, ZSWIM3, ARHGAP11A, BBIP1, ZNF154, GCNT4, WDFY2, TOMM40L, SPZ1, NHLH2, SCAF11, PTPDC1, MTMR7, SEMA5A, FHIP2A, LMO7, PTPRD, LUZP1, ELAVL2, SRPX2, NOP58, XDH, DOK5, TNRC18, INTS6L,
SELENOS, KARS1, DYNAP, AP3M2, QSOX2, UBFD1, SCML1, DHCR7, SVIL, ZNF620, POLI, ELF2, PPM1K, SEPTIN11, PUS7L, PGGT1B, ZSCAN26, TAF8, IVL, CRHBP, RNF170, PTGER3, ZNF652, SLC38A9, MYCT1,
SLC25A44, BBS7, AKAP7, IDI1, TRNAU1AP, AMIGO1, TMEM156, POFUT3, ANKS1B, SF3A3, CLEC4F, IL4R, CXCL14, PECAM1, HAPLN1, PTER, STRADA, RNF169, TXLNG, SHPRH, ZNF75D, GUF1, MMP3, KLHL20, ATL2,
PDLIM5, RIT1, ANAPC16, F2R, EXO5, IL1RAP, GNL1, OPRM1, TMPRSS11F, PRICKLE1, NDRG2, GLP1R, A1CF, DCLK3, POLR2F, ZDHHC18, CDC42SE2, PKM, WSCD2, GLIS3, PTPRM, SORBS2, BEND7, TMPRSS13, PCDH20,
ST6GALNAC1, TMEM134, ZNF705D, DORIP1, TUSC2, PROCR, SEPTIN9, STAG1, CHI3L1, MACF1, LCE1C, COMMD9, GPKOW, TMEM117, CIPC, RNF150, IGF2BP1, RCAN2, CORO1C, CLVS1, ZMYND10, SOD2, DDX19A, DSC3, MCL1,
LIPH, RNF2, ILDR2, LDLRAD4, DOK1, IL38, EFNA3, ARFGAP3, IFNAR2, CPED1, EPOR, PTBP3, NRIP2, ADRA2A, KCNJ14, EP400, SEC62, ACACB, RNMT, RETSAT, ADGRG6, GRHPR, PTGR3, ZNF197, CCR7,
HEY2, BCAN, MACROH2A2, XRCC5, LCLAT1, ITGAV, TLR2, TBCE, ATXN7, ACSM2B, MMRN2, ZBTB43, TOR1B, HMGCR, CCDC69, KANSL3, BRF1, CLNK, MED24, TMEM132C, IFT54, C11orf87, JMY, SPAST, LMO2,
GRB7, ZNF707, HELZ, SLC1A4, CDK20, LPIN2, ANO6, CYB5D1, FAM91A1, WDCP, TECPR2, ARMC8, IL16, SBSPON, CLDN19, MFSD12, MFSD11, LDB3, ZNF483, SDC1, ZNF155, CDV3, MRPL19, BPY2C, ADH5,
BPY2B, TMED5, BAIAP2L1, SH2D4B, STIM2, LRTOMT, SLC30A5, MARCHF8, TMEM191C, SPRY3, RASA1, ZNF384, HEXIM1, GOT2, S1PR3, CRNKL1, TMEM191B, BPY2, LOC100132146, GNG12, TMEM42, ZC3H12C, EVI2A, TNPO3, BAZ2A,
ANKRD1, KCNH7, LAPTM4B, ZSWIM7, LMNA, ZNF549, TIMCC, ACSF3, ELOF1, TLR6, CYSLTR2, ACSM2A, CLRN1, AQP3, KLF8, JAK3, SLC25A22, EBF1, NBR1, CDX2, NUTM2G, MFAP5, CYP27C1, EPM2AIP1, ZNF710,
HNMT, ORMDL3, DHRS12, LRRC20, CLEC5A, PSMD14, GSG1L, TCHP, PRRC2C, CCDC85A, SNTB1, B4GALT1, PPCDC, CFAP418, PIK3CD, SORBS3, PHF23, CSE1L, TSN, ANGEL2, APOBEC4, C6orf120, AP2B1, ST13, ATP2B3,
EIF2S1, EFNB2, MALL, BNIP2, HPX, SLC35C1, ZNF84, OGFOD2, NANOS3, ZNF16, PSD3, TMTC3, SNX19, LANCL3, KIF3A, STOML3, PRDM9, CCN1, TCF12, CARD18, CASKIN2, SMC6, NTM, FIZ1, ZNF780A,
FCMR, GPM6B, CATSPER2, POLD3, EIF4A1, DDX3Y, FAM218A, ZNF740, SLC2A14, WWP2, CHST15, DHRS7B, KLHL5, PTHLH, EPHB1, TRIM43, PCDHAC1, TAFA2, RNF121, CALB1, KCNA3, ZNF471, NRAS, NR2F2, AMDHD1,
RIOK3, PML, UPK1A, TCF3, MYCL, MMACHC, KLF3, GCH1, PSD4, TRIM43B, FMO5, JAM3, CELF1, SLC1A3, FAM53A, TMEM243, TRPM7, GRHL2, PEX3, FPR3, MYO15A, ARHGDIA, TRIM39, KRT73, TMEM204,
PREX1, ADCY1, SIT1, SIGLEC9, VAMP1, MGAT1, CACNA1H, SYTL2, UBE2Z, ENY2, CHFR, DCUN1D3, HM13, FGL2, PON2, MRPL35, IL20RB, HAUS4, ANKS6, DVL2, SGSH, KLHL42, HS6ST1, ADORA3, MAPK10,
EVC2, NEK3, PRR34, AFDN, CSF2RB, CD8A, SPOP, ABCD2, PIK3IP1, TENT5C, IDH1, RSPO4, ATXN1, LCN10, EPPIN, TMEM127, VN1R1, CLEC16A, OPALIN, EPC1, LPL, YIPF6, ASCL2, BTG2, CACNA1C,
SLC2A3, INSM1, TSEN2, FLVCR1, PRKACG, INSC, CHEK1, ZMYND12, CDC42EP2, BBS5, SLC25A18, FAM13B, ABL1, UACA, C14orf119, PANK3, ZNF248, SPATA31D3, STK4, PGRMC2, YPEL4, WDR33, TMEM35A, SPATA31D4, PRMT5,
IL6ST, AQP9, SLC30A10, HDX, PDE7A, MMP1, BLMH, ZC4H2, CDH5, ELOVL6, ZNF512, IQSEC1, RASL10A, ANGPTL5, LANCL2, SEMA6A, SLC46A2, MROH8, NR2E1, MYL9, USP16, MRPL17, PPHLN1, TSPAN8, CRACD,
ZNF140, ERGIC1, MAPK9, SPRYD7, ANKRD54, PLEKHA8, N4BP2L2, ELP6, CLOCK, SIPA1L2, SCAMP1, KXD1, INAVA, COX5A, SLA, POLA1, NIBAN1, NUDT18, SLC35B3, FAM221B, PRAMEF8, IGFN1, LMAN1, SF1, CHRNA10,
CCDC144A, PLA2G15, IPO11, LCE1E, DCAF17, CACUL1, ATXN2, CCDC116, SERF1B, CXCL12, SNX21, MAPDA, LRMDA, PRKAB2, RMND5B, SLC7A4, CDHR5, NAA16, PTGR1, FLT1, ZNF106, PCDHA2, KCNJ2, HAS2, SERF1A,
ZNF300, RASSF2, LARP6, C1orf185, PCDHAC2, ADAMTS15, ZC3H7A, TUT7, PCDHA7, PCDHA4, PCDHA5, PCDHA8, PCDHA9, ZDHHC23, PDCD6, FAM107A, SPATA2, GTF3C1, RINT1, SAR1B, PCDHA13, PCDHA12, PCDHA6, SF3B1, AKT1S1,
POLH, NAV3, CCDC110, PPIC, CES2, POTEC, PCDHA3, PCDHA10, PCDHA11, PCDHA1, MTPAP
